GO term: AMP transport
Species: Dictyostelium discoideum
Database: Gene Ontology annotations
Description: The directed movement of AMP, adenosine monophosphate, into, out of or within a cell, or between cells, by means of some agent such as a transporter or pore.
Identifier: GO:0080121
Synonyms: adenosine monophosphate transport
Parent terms: is a purine ribonucleotide transport; is a adenine nucleotide transport
Aspect: biological process
Evidence codes: IEA electronic annotation

Genes annotated directly (1):
- mcfQ (mitochondrial substrate carrier family protein): involved in, IEA
